FOXO1 32281255 ChIP-Seq Chondrocytes Human Osteoarthritis
Homo sapiens, Enrichr library ChEA 2022

Study: PMID:32281255
Set type: target genes near binding peaks of a transcription factor in ChIP experiments
Resource: https://maayanlab.cloud/chea3/

Genes (531):
AAMP, ABCC1, ABCF1, ABHD4, ACSF2, ACSS2, AGAP5, AHNAK, AHNAK2, AIG1, AKAP9, ALDH3B1, AMPD3, ANAPC15, ANKRD28, ANKRD40, AP2A1, AP4E1, APOD, APOL2, APOL6, APP, APPL2, ARHGAP11A, ARHGEF12,
ARID5B, ARIH1, ARMC7, ARNT, ARPC4, ASB16, ASB8, ASNSD1, ATAD2, ATP8B4, AUH, AXDND1, BAG1, BAGE3, BAZ2A, BCAS3, BCL6, BCR, BFSP1, BHLHE40, BNIP3L, BRD2, BROX, BTBD8, BTC,
BTG1, C1S, CAMLG, CASP1, CASP12, CBLB, CBLL1, CCDC149, CCDC181, CCDC97, CCL2, CCM2, CCN2, CCRL2, CD109, CD14, CD47, CD68, CDC14A, CDC5L, CDH23, CDK13, CDKL3, CDKN2D, CEP135,
CHD9, CHI3L1, CHIC2, CHST12, CITED2, CLDN25, CLK4, CLN6, CLP1, CMIP, CNNM3, CNPPD1, CNST, COG3, COQ8A, CP, CPNE5, CREBL2, CRIPT, CRTC2, CRYGN, CSNK1G3, CSRP1, CTDSP1, CTDSP2,
CTDSPL2, CTSF, CTSL, CUL4B, CUTC, CXCL8, CYTH2, DAAM2, DCAF8, DCN, DEPP1, DHRS3, DHTKD1, DHX40, DLST, DMAC2L, DNAJB2, DOCK9, DPP4, DPY19L3, DPYD, DPYSL3, DSTYK, DUSP11, DUSP14,
DUSP22, DUSP4, DUSP6, DYNLRB2, EAPP, EBPL, EIF2AK3, EIF3D, EIF4EBP3, ELK3, ELK4, ELOVL6, EMP1, ENKUR, ENO1, ENPP1, EPC2, EPS8, EPS8L2, ERBIN, ERRFI1, ESYT1, ESYT2, ETNK1, ETV5,
EVA1A, EVI2B, EXOSC2, EZH1, FAAP20, FAM135A, FAM13A, FAM193B, FAM217B, FAM8A1, FAP, FBXO32, FCHO2, FDFT1, FGD4, FIBIN, FIS1, FLOT1, FLRT2, FMN1, FNBP4, FNDC3B, FOS, FOXO3, FRG1,
FTL, FUT5, FUZ, FXYD1, GABARAPL1, GALK2, GAREM1, GBE1, GBP2, GET4, GJA1, GLG1, GLRX, GPR108, GPR19, GPRC5C, GPX4, GRAMD1C, GRK4, GRK6, GRWD1, GSK3A, GSTP1, GTPBP1, GTPBP8,
GULP1, H2AC11, H3C14, HACL1, HBP1, HEXIM1, HEXIM2, HIBADH, HILPDA, HMBOX1, HMGB1, HMGB2, HNMT, HNRNPUL1, HRCT1, HSP90AA1, HSPA13, HSPA1B, HSPA9, HYKK, ID3, IDI1, IFIT3, IGF1R, IGFBP3,
IMPA2, INSR, INTS11, INTS4, INTS6, IP6K1, IRF2BPL, ISG20, ISLR, IST1, ITGA5, ITGBL1, ITPRIP, ITSN1, JAK1, JMY, JUNB, KANK1, KARS1, KAT6A, KAT6B, KIAA0408, KIAA1217, KIAA2012, KIF1B,
KIF3C, KIZ, KLF7, KLHDC2, KLHL21, KLRK1, KMT2B, LAMC1, LDB1, LIMCH1, LPXN, LRP1, LRR1, LRRC2, LRRC25, LRRK2, LTBP1, MAFK, MAP2K3, MAP3K7CL, MAP3K8, MAP4K4, MAPK7, MARCHF1, MARCHF8,
MAST2, MAT2B, MAX, MAZ, MB21D2, MBD4, MBD6, MBNL1, MBOAT7, MCCC2, MDM2, MED25, MED28, MEF2D, MEPCE, METTL27, MINDY2, MITF, MRPL17, MSH6, MSL2, MT1A, MT1F, MTHFD2L, MTMR14,
MTRF1L, MTURN, MTUS1, MXD4, MXI1, MYC, N4BP2, NBPF1, NCOA4, NCOA5, NDRG1, NEGR1, NEK7, NFATC2, NFE2L1, NLRP1, NNMT, NOL4L, NPEPPS, NPTN, NR1D2, NRL, NTRK2, NUMA1, NUPR1,
NXPE2, OGA, OGN, OTUD1, P2RX7, PAN3, PCDH12, PCMTD2, PCNP, PDE4B, PDE4D, PDE7B, PDK4, PER1, PERP, PFDN4, PHF12, PHF3, PHF8, PHLPP1, PI4K2A, PIGK, PIH1D1, PIK3IP1, PIM1,
PLEKHM1, PLEKHM3, PNPLA7, PNRC1, POC1A, PPM1A, PPOX, PPP1R12B, PPP1R35, PREX1, PRKCH, PROS1, PTBP3, PTCH1, PTK2, PXK, RAB40B, RAB5B, RABEPK, RABGAP1L, RAET1E, RALBP1, RANBP3L, RAP2A, RASGEF1B,
RBL2, RBM22, RBM34, RBM48, RBPJ, RCAN1, REEP3, REEP5, RFFL, RFLNA, RFXAP, RHOBTB3, RIN2, RIN3, RMND5A, RNF187, RNF216, ROR2, RORA, RORC, RPL18A, RPL24, RPS6KA5, RSBN1L, RSF1,
RUNX1, RUSC2, S100A13, SAMD4A, SAP30, SASH1, SBF2, SBNO2, SCRN3, SEC14L1, SELENOP, SEMA3E, SERTAD4, SFXN3, SH3D19, SIDT2, SKI, SLC12A6, SLC25A28, SLC25A29, SLC25A45, SLC27A1, SLC29A1, SLC29A3, SLC38A2,
SLC39A1, SLC39A10, SLC41A3, SLC4A2, SLC66A1, SLC7A11, SMG1, SOD1, SOX12, SPRY2, SPSB3, SQSTM1, SREBF2, SRP54, SSBP3, ST6GALNAC4, ST6GALNAC6, STAG2, STARD10, STK11, STK35, STRIP1, SUN1, SUPT4H1, SWAP70,
SYNE1, SZRD1, TARP, TBC1D1, TBC1D14, TBC1D17, TBC1D3, TBX3, TCF4, TCP1, TCP11L1, TCP11L2, TDP1, TEDC1, TESK2, TGIF1, THOC7, TIMM9, TLN2, TM2D1, TM4SF1, TMBIM6, TMED10, TMEM167B, TMEM39B,
TMEM59, TMEM71, TNFRSF1A, TNIP1, TNK1, TNRC18, TNS1, TOP2B, TOR1A, TPP2, TRIB1, TRIB2, TRIM23, TRIM25, TSC1, TSC22D3, TSC22D4, TSFM, TSPAN4, TTC23L, TUBB, TUBE1, TWF2, TXNIP, UBALD1,
UBFD1, UBN2, UHRF2, USP17L27, UST, VNN2, VWA5A, WASF2, WBP2, WDR48, WDR74, WIPI2, WSB2, WWP2, YPEL3, YTHDC1, ZBTB5, ZER1, ZFP36L1, ZFYVE9, ZHX2, ZNF263, ZNF283, ZNF33B, ZNF559,
ZNF585A, ZNF585B, ZNF620, ZNF627, ZNF740, ZSWIM8
